Relations of Homo sapiens PTPN22 in curated interaction databases, through Pathway Commons

PTPN22 interacts with ACAD8 (BioGRID) [PMID 27432908]; ACTA1 (BioGRID) [PMID 16461343]; AKR7A2 (BioGRID) [PMID 27432908]; CALR (BioGRID) [PMID 27432908]; CALU (BioGRID) [PMID 27432908]; CBL (IntAct/BioGRID/HPRD) [PMID 10068674]; CCDC138 (IntAct/BioGRID) [PMID 27880917]; CD247 (IntAct/BioGRID/HPRD) [PMID 16461343]; CD3E (IntAct/BioGRID/HPRD) [PMID 16461343]; CDH2 (IntAct) [PMID 19167335]; CEP131 (IntAct/BioGRID) [PMID 27880917]; CLK1 (BioGRID) [PMID 26167880]; CRK (IntAct/BioGRID) [PMID 35044719]; CRYGD (BioGRID) [PMID 33961781]; CSK (IntAct/BioGRID/HPRD) [PMID 9582365, 27432908, 27880917]; EGFR (IntAct/BioGRID) [PMID 24658140, 25402006, 31980649]; EIF3E (BioGRID) [PMID 27432908]; ERBB2 (IntAct) [PMID 19167335]; GHR (IntAct) [PMID 19167335]; GLUD1 (BioGRID) [PMID 27432908]; GRB2 (IntAct/BioGRID/HPRD) [PMID 11882361]; HAX1 (BioGRID) [PMID 27432908]; HSPB1 (BioGRID) [PMID 27432908]; KIAA0753 (IntAct/BioGRID) [PMID 27880917]; KIF7 (IntAct/BioGRID) [PMID 27880917].
PTPN22 interacts with LCK (IntAct/BioGRID/HPRD) [PMID 16461343, 19167335, 21719704]; LZTS2 (IntAct/BioGRID) [PMID 27880917]; MAD2L1BP (BioGRID) [PMID 27432908]; MAIP1 (BioGRID) [PMID 27432908]; MED4 (IntAct/BioGRID) [PMID 27880917]; MIB1 (IntAct/BioGRID) [PMID 27880917]; NDUFA9 (BioGRID) [PMID 27432908]; NDUFB10 (BioGRID) [PMID 27432908]; NEDD8-MDP1 (BioGRID) [PMID 33961781]; NTRK1 (IntAct) [PMID 19167335]; PDGFRB (IntAct) [PMID 19167335]; PDPK1 (IntAct) [PMID 19167335]; PIBF1 (IntAct/BioGRID) [PMID 27880917]; PRKAR2A (BioGRID) [PMID 27432908]; PRKAR2B (BioGRID) [PMID 33961781]; PRKCD (IntAct/DIP/HPRD) [PMID 18056643]; PSTPIP1 (IntAct) [PMID 25040622, 35152348]; PSTPIP2 (IntAct/BioGRID) [PMID 27432908, 27880917]; RCN1 (BioGRID) [PMID 27432908]; RPS19BP1 (BioGRID) [PMID 27432908]; SCO2 (BioGRID) [PMID 27432908]; SDF4 (BioGRID) [PMID 27432908]; SFXN4 (BioGRID) [PMID 27432908]; SKAP2 (IntAct) [PMID 21719704]; SLC25A19 (BioGRID) [PMID 27432908].
PTPN22 interacts with SPTA1 (BioGRID) [PMID 16461343]; SRPK2 (BioGRID) [PMID 26167880]; SSX2IP (IntAct/BioGRID) [PMID 27880917]; TBC1D31 (IntAct/BioGRID) [PMID 27880917]; TRAF3 (IntAct) [PMID 23871208]; VAV1 (IntAct/BioGRID/HPRD) [PMID 16461343]; VCP (IntAct/BioGRID) [PMID 16461343]; VIM (IntAct/BioGRID) [PMID 30021884]; WAS (IntAct) [PMID 19167335]; ZAP70 (IntAct/BioGRID/HPRD) [PMID 16461343].